Organism: Homo sapiens
Source: DSigDB
Evidence: ChEMBL activity

Targets (9):
- HSD17B10 (hydroxysteroid 17-beta dehydrogenase 10): Potency 10000.0 nM
- TP53 (tumor protein p53): Potency 31622.8 nM; Potency 10000.0 nM; Potency 3162.3 nM
- HPGD (15-hydroxyprostaglandin dehydrogenase): Potency 28183.8 nM; Potency 19952.6 nM
- MAPT (microtubule associated protein tau): Potency 7943.3 nM; Potency 2818.4 nM; Potency 3548.1 nM; Potency 11220.2 nM
- CYP2C19 (cytochrome P450 family 2 subfamily C member 19): Potency 10000.0 nM
- MDM2 (MDM2 proto-oncogene)
- CYP2C9 (cytochrome P450 family 2 subfamily C member 9): Potency 5011.9 nM
- USP2 (ubiquitin specific peptidase 2): Potency 10000.0 nM
- CYP2D6 (cytochrome P450 family 2 subfamily D member 6 (gene/pseudogene)): Potency 31622.8 nM

Compound: Mangostin
